# acetylcholinesterase activity

Organism: Rattus norvegicus
Source: Gene Ontology annotations
Aspect: molecular function
Evidence codes: IBA biological aspect of ancestor; IDA direct assay; IEA electronic annotation; ISO sequence orthology

Catalysis of the reaction: acetylcholine + H2O = choline + acetate.

Genes annotated directly (2):
- Ache (acetylcholinesterase): enables, IDA PMID:126256; IDA PMID:14646156; IDA PMID:16052514; IDA PMID:2731551; 9 more
- Bche (butyrylcholinesterase): enables, IBA; IEA; ISO

Identifier: GO:0003990
Parent terms: is a cholinesterase activity
